AC073071.1
Homo sapiens, miEAA, NPInter mature

microRNAs (2):
hsa-miR-129-5p, hsa-miR-409-5p
